Endosomal/Vacuolar pathway
Homo sapiens, Harmonizome dataset Reactome Pathways 2024

Link: https://reactome.org/PathwayBrowser/#/R-HSA-1236977
Set type: pathway
Association: protein-pathway associations from curated pathways
Measurement: association by literature curation

Genes (12):
- B2M (beta-2-microglobulin)
- CTSL (cathepsin L)
- CTSS (cathepsin S)
- CTSV (cathepsin V)
- HFE (homeostatic iron regulator)
- HLA-A (major histocompatibility complex, class I, A)
- HLA-B (major histocompatibility complex, class I, B)
- HLA-C (major histocompatibility complex, class I, C)
- HLA-E (major histocompatibility complex, class I, E)
- HLA-F (major histocompatibility complex, class I, F)
- HLA-G (major histocompatibility complex, class I, G)
- LNPEP (leucyl and cystinyl aminopeptidase)
